Organism: Rattus norvegicus
Source: Gene Ontology annotations
Aspect: biological process
Evidence codes: ISO sequence orthology

Genes annotated directly (3):
- Hes1 (hes family bHLH transcription factor 1): acts upstream of or within, ISO
- Mir7-1 (microRNA 7-1): acts upstream of or within, ISO
- Mir7-2 (microRNA 7-2): acts upstream of or within, ISO

GO term: negative regulation of pancreatic A cell differentiation
Any process that stops, prevents, or reduces the frequency, rate or extent of pancreatic A cell differentiation.
Identifier: GO:2000227
Synonyms: negative regulation of pancreatic alpha cell differentiation
Parent terms: is a negative regulation of multicellular organismal process; is a regulation of pancreatic A cell differentiation; is a negative regulation of enteroendocrine cell differentiation
Regulates: negatively regulates pancreatic A cell differentiation
